Organism: Mus musculus
Source: PathWhiz, Enrichment Map gene sets
Note: members projected from human orthologs

Genes (8):
Hrh1, Gnaq, Prkcb, Gng2, Nfkb1, Itpr1, Plcb1, Gnb1

Pathway: Phenyltoloxamine H1-Antihistamine Action
Identifier: PW059850
